hsa-miR-325
Homo sapiens, DIANA-TarBase v9

Targets supported by Microarrays (1):
- MGMT (O-6-methylguanine-DNA methyltransferase)
